Organism: Macaca mulatta
Source: Gene Ontology annotations
Aspect: biological process
Evidence codes: IBA biological aspect of ancestor; IEA electronic annotation

Genes annotated directly (3):
- DPPA3 (developmental pluripotency associated 3): involved in, IBA
- COX14 (cytochrome c oxidase assembly factor COX14): involved in, IBA
- ZNF445 (zinc finger protein 445): involved in, IBA; IEA

GO term: epigenetic programing of female pronucleus
The global programming of epigenetic modifications in the female pronucleus of the newly fertilized zygote. The maternal genome is protected from global DNA demethylation before the first division of the zygote, and instead undergoes passive, replication-dependent demethylation during early embryogenesis, arising from inhibition of the DNA maintenance methyltransferase Dnmt1.
Identifier: GO:0044726
Parent terms: is a epigenetic programming in the zygotic pronuclei
